# REST_Panc1_hg19_2

Organism: Homo sapiens
Source: Harmonizome dataset ENCODE Transcription Factor Binding Site Profiles
Set type: transcription factor binding site profile
Association: gene-transcription factor binding site profile associations by binding of transcription factor near transcription start site of gene in cell line
Measurement: transcription factor DNA-binding by ChIP-seq

Genes (613):
ABCB6, ABCC8, ABHD2, ABLIM2, ACAN, ACD, ACSL6, ACTL6B, ACVR1, ACVR2A, ADCYAP1, AGO1, AGPAT5, AIG1, AKAIN1, ALK, ALPP, AMER3, ANK1, ANKHD1, ANKHD1-EIF4EBP3, ANKRD13B, ANKRD29, ANKRD34C, ANKS3,
ANXA5, AP3B2, APBB2, APOOL, ARHGAP44, ARL4C, ASCL4, ASIC1, ASPHD1, ATP6V0A1, ATP6V1B2, AZI2, B4GALNT4, B9D1, BARHL1, BDNF, BEGAIN, BEX1, BEX2, BICDL1, BPIFA4P, BRINP1, BRSK2, BRWD1, BSN,
BSN-DT, BSX, C19orf73, C2CD4A, C3orf80, C8orf33, C8orf82, CA10, CABP1, CACNA1B, CACNG2, CACNG3, CADPS, CALB1, CAMK2N2, CAMKV, CARMIL3, CARTPT, CASD1, CASKIN2, CATSPERZ, CBLN1, CBLN4, CCDC107, CCDC6,
CDC42EP2, CDH2, CDK5R1, CEACAM5, CELF3, CELF4, CELF6, CELSR3, CEMIP, CENPB, CEP15, CHAT, CHCHD4, CHGA, CHGB, CHPF, CHRNB2, CITED2, CKMT1A, CKMT1B, CLDN11, CLEC10A, CLN8, CLVS1, CMAS,
CNGA3, CNRIP1, CNTN2, CNTNAP2, CNTNAP5, COL5A3, CPLX1, CPLX2, CPLX3, CPNE4, CPNE9, CREG2, CRH, CRIP2, CRMP1, CRTC1, CRYBA2, CST6, CTNNA2, CTXN2, CYB5R4, CYP2B6, CYP4F29P, CYP4F35P, DAPK3,
DBX1, DDI1, DDX1, DDX25, DDX39B, DEFB106A, DEFB106B, DENND1A, DIABLO, DIRAS1, DISP2, DISP3, DKK3, DLK1, DNAAF8, DNER, DNMT3A, DPH2, DPP10, DPYSL2, DPYSL4, DRD2, DRD3, DUT, DYNLL2,
ECSIT, EEF1A1, ELAVL3, ELOVL2, EML2, ENOSF1, ENOX1, EPHA10, ERVK13-1, EXOC3, EXOC3-AS1, EXOSC3, FAM174B, FAM226A, FAM226B, FAM24A, FAM78B, FBLL1, FBXL15, FBXL16, FERD3L, FGD2, FGF12, FGF18, FGF7P3,
FGF7P6, FHIP1A, FKBPL, FLJ44511, FMN2, FOXN4, FSAF1, FSTL4, FSTL5, GABARAPL2, GABBR2, GABRA1, GABRD, GABRG2, GAD2, GALNT9, GDAP1, GDAP1L1, GEMIN8P4, GHSR, GINM1, GJA10, GJD2, GLP1R, GLRA1,
GLRA2, GNAO1, GNAO1-AS1, GNG4, GNPAT, GOLGA7B, GPR158, GPR26, GPR6, GPR78, GPRIN1, GPS2, GRIA2, GRID1, GRIN1, GRIN2A, GRIN3A, GRM1, GRM2, GRM4, GRM5, GRSF1, GSX1, GUCY1A2, H1-4,
H19, H2BC5, HAT1, HAUS7, HBA1, HBA2, HBM, HBQ1, HCN1, HCN2, HCN3, HDAC3, HES1, HES3, HEXD, HFM1, HHATL, HIPK2, HMGN2, HNF1A, HNRNPAB, HPCA, HPCAL4, HRH3, HS3ST2,
HTR1A, HTR5A, IKBKG, INA, INHBB, INSM2, INTS4P2, IPO13, IQSEC3, JAK1, JPH3, KCNB1, KCNC1, KCNH4, KCNH6, KCNH8, KCNK12, KCNK3, KCNMA1, KCNS2, KIAA0319L, KLF11, KLHL35, KLK14, KMT2A,
KRT33A, KRT36, KRT86, L1CAM, LAMP5, LBX2, LETMD1, LHFPL4, LHFPL5, LHX1, LHX3, LIMD2, LIN28A, LINC00229, LINC00485, LOC200726, LOC440173, LOC729911, LOC730101, LRIT2, LRP11, LRP3, LRRC24, MAGEB10, MANEAL,
MAPK11, MAPK7, MAPK8IP1, MAPK8IP2, MARCHF11, MARCHF4, MAST1, MATCAP1, MCEE, MGAT5B, MID1, MIR1224, MIR124-2, MIR124-3, MIR1253, MIR1257, MIR132, MIR150, MIR184, MIR212, MIR3121, MIR3147, MIR3648-1, MIR3687-1, MIR4523,
MIR4651, MIR675, MIR7-3, MIR7-3HG, MMP24, MOSMO, MPHOSPH10, MRI1, MRPL52, MT1DP, MTCL3, MTHFD1L, MTMR6, MYO1A, NABP2, NALF2, NAT8B, NAT9, NCDN, NEFH, NEFM, NELFA, NELFB, NENF, NEUROD4,
NGB, NIM1K, NLRP6, NMBR, NMNAT2, NMS, NOVA2, NPAS4, NPDC1, NPPA, NPPB, NR6A1, NRIP1, NRSN1, NRXN1, NSG2, NTSR2, NXPH1, NYAP2, OGDHL, OGFOD3, OLFM3, ONECUT2, OPRM1, OR1E1,
OR1E2, OR1I1, OR2AE1, OR2Z1, OR4C46, ORM1, ORM2, OSER1, OSTM1, OTOP3, P2RX5, P2RX5-TAX1BP3, PADI4, PAQR4, PARD6A, PASD1, PAXBP1-AS1, PCDH8, PCDHA12, PCDHA13, PCDHA2, PCDHA5, PCDHA8, PCDHGA10, PCDHGA3,
PCDHGA4, PCLO, PCSK1, PCSK1N, PCSK2, PDE6D, PDGFA, PENK, PEX5L, PFN1, PHF14, PHF21B, PHYHIPL, PKP2, PLA2G4C, PLBD2, PLEKHF1, PNMA2, PODXL2, POR, POU3F1, POU3F2, POU4F2, POU4F3, PPARG,
PPFIA3, PPM1E, PPM1L, PRG3, PRLHR, PRMT8, PRRT1, PRUNE2, PSD, PSG11, PTPRN, PTPRN2, PTPRR, PTPRT, PUS3, QSER1, QSOX2, QTRT1, RAB11FIP4, RAB37, RAB39A, RAB3C, RABEP1, RAC3, RAE1,
RAMP2, RAPH1, RBM45, RDX, RELL2, RESP18, REST, RFX4, RGL4, RGS17, RGS7, RGSL1, RIC3, RIMKLA, RIMS2, RMRP, RNF13, RNF213, RNF44, ROBO3, RPGR, RPH3A, RPL13, RPL18A, RPS11,
RPS6, RTN2, RUNDC3A, RXFP3, SARM1, SBF1, SCAMP5, SCAP, SCD, SCG2, SCG3, SCGN, SCHIP1, SCN1A, SCN2A, SCN3B, SCRT1, SCRT2, SDSL, SEC11C, SEC14L5, SERPINA10, SERPINC1, SEZ6, SEZ6L,
SEZ6L2, SKOR1, SLC17A6, SLC25A13, SLC26A4, SLC35F1, SLC35F4, SLC35G2, SLC38A12, SLC39A3, SLC68A1, SLC6A5, SLC7A14, SLC8A2, SLITRK1, SMPD3, SNAP25, SNORA68, SNORD35B, SNORD38A, SNORD38B, SNORD46, SNORD55, SNORD68, SNORD88A,
SNORD88B, SNTG1, SNX1, SPAG9, SPINT3, SPIRE2, SQLE, SRRM3, SRRM4, SST, SSTR5, ST8SIA3, STEAP1, STMN2, STMN3, STXBP5L, SVOP, SYN1, SYNDIG1L, SYNJ1, SYP, SYT14, SYT4, SYT5, SYT6,
TAF4, TAOK1, TAOK3, TBC1D30, TBXAS1, TEDC2, TFRC, TIGD3, TKT, TMED2, TMEM121B, TMEM132C, TMEM145, TMEM151B, TMEM179, TMEM181, TMEM196, TMEM198, TMEM229A, TMEM43, TMOD3, TMTC1, TNFAIP2, TNFRSF14, TNR,
TPH2, TRIM67, TRIM9, TRIQK, TRMT61A, TRPC7, TSEN54, TTC9B, TTLL11, TUBB2A, UBE3C, UCN, UNC13A, UNC80, USP7, VEZF1, VGF, VIL1, VIP, VSIG10L, VSTM2A, VSTM2L, VSX1, VTCN1, VTRNA1-1,
VTRNA1-3, VWC2L, WDR17, XKR4, XKR7, YIF1A, ZNF326, ZNF480, ZNF579, ZNF688, ZSCAN4, ZSWIM5, ZSWIM8
